# NuA4 histone acetyltransferase complex

Organism: Homo sapiens
Source: Gene Ontology annotations
Aspect: cellular component
Evidence codes: IBA biological aspect of ancestor; IDA direct assay; IEA electronic annotation

A complex having histone acetylase activity on chromatin, as well as ATPase, DNA helicase and structural DNA binding activities. The complex is thought to be involved in double-strand DNA break repair. Subunits of the human complex include HTATIP/TIP60, TRRAP, RUVBL1, BUVBL2, beta-actin and BAF53/ACTL6A. In yeast, the complex has 13 subunits, including the catalytic subunit Esa1 (homologous to human Tip60).

Genes annotated directly (20):
- ACTB (actin beta): part of, IDA PMID:10966108; IDA PMID:27153538; IBA
- ACTL6A (actin like 6A): part of, IDA PMID:10966108; IDA PMID:14966270; IDA PMID:27153538; IBA
- BRD8 (bromodomain containing 8): part of, IDA PMID:14966270; IDA PMID:27153538; IBA
- DMAP1 (DNA methyltransferase 1 associated protein 1): part of, IDA PMID:14966270; IDA PMID:27153538; IEA; IBA
- EP400 (E1A binding protein p400): part of, IDA PMID:14966270; IDA PMID:27153538; IEA; IBA
- EP400P1 (EP400 pseudogene 1): part of, IEA
- EPC1 (enhancer of polycomb 1): part of, IDA PMID:14966270; IDA PMID:27153538; IDA PMID:32209463; IEA; 1 more
- EPC2 (enhancer of polycomb 2): part of, IDA PMID:27153538; IEA; IBA
- ING3 (inhibitor of growth family member 3): part of, IDA PMID:14966270; IDA PMID:16387653; IDA PMID:27153538; IBA; 1 more
- KAT5 (lysine acetyltransferase 5): part of, IDA PMID:10966108; IDA PMID:14966270; IDA PMID:27153538; IBA; 1 more
- MBTD1 (mbt domain containing 1): part of, IDA PMID:27153538; IDA PMID:32209463
- MEAF6 (MYST/Esa1 associated factor 6): part of, IDA PMID:14966270; IDA PMID:16387653; IDA PMID:27153538; IBA
- MORF4L1 (mortality factor 4 like 1): part of, IDA PMID:14966270; IDA PMID:27153538; IBA; IEA
- MORF4L2 (mortality factor 4 like 2): part of, IDA PMID:27153538; IBA; IEA
- MRGBP (MRG domain binding protein): part of, IDA PMID:27153538; IBA; IEA
- RUVBL1 (RuvB like AAA ATPase 1): part of, IDA PMID:10966108; IDA PMID:14966270; IDA PMID:27153538; IEA
- RUVBL2 (RuvB like AAA ATPase 2): part of, IDA PMID:10966108; IDA PMID:14966270; IDA PMID:27153538; IEA
- TRRAP (transformation/transcription domain associated protein): part of, IDA PMID:10966108; IDA PMID:14966270; IDA PMID:27153538; IBA
- VPS72 (vacuolar protein sorting 72 homolog): part of, IDA PMID:27153538
- YEATS4 (YEATS domain containing 4): part of, IDA PMID:14966270; IDA PMID:27153538; IBA

Genes annotated directly: part of, IBA (11):
- ACTBL2 (actin beta like 2)
- ACTG1 (actin gamma 1)
- ACTL6B (actin like 6B)
- ACTL8 (actin like 8)
- KAT8 (lysine acetyltransferase 8)
- POTEE (POTE ankyrin domain family member E)
- POTEF (POTE ankyrin domain family member F)
- POTEI (POTE ankyrin domain family member I)
- POTEJ (POTE ankyrin domain family member J)
- POTEKP (POTE ankyrin domain family member K, pseudogene)
- YEATS2 (YEATS domain containing 2)

Identifier: GO:0035267
Synonyms: TIP60 histone acetylase complex; TIP60 histone acetyltransferase complex
Parent terms: is a H4/H2A histone acetyltransferase complex
